PD133080
Homo sapiens, Probes & Drugs

Targets (4):
- PTGER2 (prostaglandin E receptor 2): cellular pActivity 7.89
- PTGFR (prostaglandin F receptor): cellular pActivity 5.07
- PTGER3 (prostaglandin E receptor 3): cellular pActivity 6.44
- PTGER1 (prostaglandin E receptor 1): cellular pActivity 6.01
